Set: Human T-lymphotropic virus 3 group specific antigen (gene: gag)
Species: Homo sapiens
Database: Enrichr library Virus-Host PPI P-HIPSTer 2020
Set type: human proteins that interact, or are predicted to interact, with a virus or viral protein
Resource: http://phipster.org/

Genes (26):
APP ATM BAG3 BRCA1 CDK2 CSNK2A1 CUL3 ESR1 GRB2 GSK3B NPM1 PLS3 SFN SRC STAT1 STAT3 TERF1 TERF2 TRIB3 TSG101 YWHAB YWHAE YWHAG YWHAH YWHAQ
YWHAZ
